Organism: Homo sapiens
Source: GenCC gene-disease validity submissions

Genes (1):
- L1CAM (L1 cell adhesion molecule): strong (x-linked, Genomics England PanelApp); supportive (x-linked, Orphanet) PMID:20301657; definitive (x-linked, G2P) PMID:1303258 PMID:3460961

Disease: X-linked hydrocephalus with stenosis of the aqueduct of Sylvius
Identifier: MONDO:0010611
